Disease: subacute delirium
Species: Mus musculus
Database: Alliance of Genome Resources disease annotations
Description: A disorder characterized by CONFUSION; inattentiveness; disorientation; ILLUSIONS; HALLUCINATIONS; agitation; and in some instances autonomic nervous system overactivity. It may result from toxic/metabolic conditions or structural brain lesions. (From Adams et al., Principles of Neurology, 6th ed, pp411-2)
Identifier: DOID:8645
Synonyms: delirium; Delirium of Mixed Origin; Mixed Origin Delirium; mixed origin deliriums; subacute deliriums
Parent terms: is a cognitive disorder; is a substance-induced psychosis; is a Confusion
Evidence codes: IEA electronic annotation

Associated genes (33):
- Agtr1a (angiotensin II receptor, type 1a): marker via orthology, IEA based on Agtr1a (Rno)
- Il1rn (interleukin 1 receptor antagonist): implicated via orthology, IEA based on IL1RN (Hsa)
- Casp3 (caspase 3): marker via orthology, IEA based on Casp3 (Rno)
- Bdnf (brain derived neurotrophic factor): marker via orthology, IEA based on BDNF (Hsa), Bdnf (Rno)
- Ntrk2 (neurotrophic tyrosine kinase, receptor, type 2): marker via orthology, IEA based on Ntrk2 (Rno)
- Ngf (nerve growth factor): marker via orthology, IEA based on NGF (Hsa), Ngf (Rno) | implicated via orthology, IEA based on NGF (Hsa)
- Tnf (tumor necrosis factor): marker via orthology, IEA based on Tnf (Rno)
- Ager (advanced glycosylation end product-specific receptor): marker via orthology, IEA based on Ager (Rno)
- Ireb2 (iron responsive element binding protein 2): marker via orthology, IEA based on Ireb2 (Rno)
- Tlr2 (toll-like receptor 2): marker via orthology, IEA based on Tlr2 (Rno)
- Agtr1b (angiotensin II receptor, type 1b): marker via orthology, IEA based on Agtr1b (Rno)
- Bax (BCL2-associated X protein): marker via orthology, IEA based on Bax (Rno)
- Mir320 (microRNA 320): marker via orthology, IEA based on MIR320A (Hsa)
- Il6 (interleukin 6): marker via orthology, IEA based on Il6 (Rno)
- Mapk3 (mitogen-activated protein kinase 3): implicated via orthology, IEA based on Mapk3 (Rno)
- Gdnf (glial cell line derived neurotrophic factor): implicated via orthology, IEA based on Gdnf (Rno) | marker via orthology, IEA based on GDNF (Hsa), Gdnf (Rno)
- Akt1 (Akt serine/threonine kinase 1): marker via orthology, IEA based on Akt1 (Rno)
- Hmgb1 (high mobility group box 1): marker via orthology, IEA based on Hmgb1 (Rno)
- Pik3cb (phosphatidylinositol-4,5-bisphosphate 3-kinase catalytic subunit beta): marker via orthology, IEA based on Pik3cb (Rno)
- Igfbp7 (insulin-like growth factor binding protein 7): marker via orthology, IEA based on IGFBP7 (Hsa)
- Ache (acetylcholinesterase): implicated via orthology, IEA based on ACHE (Hsa)
- Nr3c2 (nuclear receptor subfamily 3, group C, member 2): implicated via orthology, IEA based on Nr3c2 (Rno)
- Tlr4 (toll-like receptor 4): marker via orthology, IEA based on Tlr4 (Rno)
- Tph2 (tryptophan hydroxylase 2): marker via orthology, IEA based on Tph2 (Rno)
- Mapk1 (mitogen-activated protein kinase 1): implicated via orthology, IEA based on Mapk1 (Rno)
- Igf1 (insulin-like growth factor 1): implicated via orthology, IEA based on Igf1 (Rno) | marker via orthology, IEA based on IGF1 (Hsa), Igf1 (Rno)
- Htr1a (5-hydroxytryptamine (serotonin) receptor 1A): marker via orthology, IEA based on Htr1a (Rno)
- Bace1 (beta-site APP cleaving enzyme 1): implicated via orthology, IEA based on Bace1 (Rno)
- Bcl2 (B cell leukemia/lymphoma 2): marker via orthology, IEA based on Bcl2 (Rno)
- Nr3c1 (nuclear receptor subfamily 3, group C, member 1): implicated via orthology, IEA based on Nr3c1 (Rno)
- App (amyloid beta precursor protein): marker via orthology, IEA based on APP (Hsa), App (Rno)
- Creb1 (cAMP responsive element binding protein 1): implicated via orthology, IEA based on Creb1 (Rno)
- Il1b (interleukin 1 beta): implicated via orthology, IEA based on Il1b (Rno)
